Organism: Homo sapiens
Source: miEAA, GO Annotations indirect mature

microRNAs (312):
hsa-miR-100-5p, hsa-miR-106a-5p, hsa-miR-106b-5p, hsa-miR-10a-3p, hsa-miR-1193, hsa-miR-1227-3p, hsa-miR-1233-3p, hsa-miR-1237-5p, hsa-miR-124-3p, hsa-miR-125b-5p, hsa-miR-1260b, hsa-miR-1262, hsa-miR-1264, hsa-miR-1273h-5p, hsa-miR-1276, hsa-miR-1285-3p, hsa-miR-1288-5p, hsa-miR-129-5p, hsa-miR-1290, hsa-miR-1293, hsa-miR-1298-3p, hsa-miR-1303, hsa-miR-130a-3p, hsa-miR-132-3p, hsa-miR-133a-3p,
hsa-miR-133b, hsa-miR-1343-3p, hsa-miR-139-3p, hsa-miR-142-5p, hsa-miR-146a-3p, hsa-miR-146b-3p, hsa-miR-149-3p, hsa-miR-150-5p, hsa-miR-154-5p, hsa-miR-155-5p, hsa-miR-16-5p, hsa-miR-17-5p, hsa-miR-181a-5p, hsa-miR-181b-5p, hsa-miR-181c-5p, hsa-miR-181d-5p, hsa-miR-1827, hsa-miR-186-5p, hsa-miR-1910-3p, hsa-miR-1914-5p, hsa-miR-192-5p, hsa-miR-193b-3p, hsa-miR-196a-3p, hsa-miR-198, hsa-miR-19a-3p,
hsa-miR-19b-3p, hsa-miR-203a-3p, hsa-miR-208a-5p, hsa-miR-208b-5p, hsa-miR-20a-5p, hsa-miR-20b-5p, hsa-miR-21-5p, hsa-miR-210-5p, hsa-miR-2116-3p, hsa-miR-214-5p, hsa-miR-215-5p, hsa-miR-221-5p, hsa-miR-224-3p, hsa-miR-2355-5p, hsa-miR-24-3p, hsa-miR-2467-3p, hsa-miR-2467-5p, hsa-miR-25-3p, hsa-miR-2681-5p, hsa-miR-26b-5p, hsa-miR-27a-5p, hsa-miR-27b-5p, hsa-miR-301a-5p, hsa-miR-301b-5p, hsa-miR-302a-3p,
hsa-miR-302b-3p, hsa-miR-302c-3p, hsa-miR-302c-5p, hsa-miR-302d-3p, hsa-miR-302e, hsa-miR-3064-5p, hsa-miR-3074-5p, hsa-miR-30a-5p, hsa-miR-30b-3p, hsa-miR-30b-5p, hsa-miR-30c-5p, hsa-miR-30d-5p, hsa-miR-31-5p, hsa-miR-3124-3p, hsa-miR-3127-5p, hsa-miR-3143, hsa-miR-3175, hsa-miR-3180, hsa-miR-3180-3p, hsa-miR-3187-5p, hsa-miR-3192-5p, hsa-miR-3196, hsa-miR-320a-3p, hsa-miR-320b, hsa-miR-320c,
hsa-miR-320d, hsa-miR-320e, hsa-miR-323a-5p, hsa-miR-324-5p, hsa-miR-335-3p, hsa-miR-335-5p, hsa-miR-339-5p, hsa-miR-33b-5p, hsa-miR-34b-3p, hsa-miR-3609, hsa-miR-3612, hsa-miR-3614-5p, hsa-miR-363-5p, hsa-miR-3660, hsa-miR-3663-5p, hsa-miR-3688-3p, hsa-miR-3689a-3p, hsa-miR-3689b-3p, hsa-miR-3689c, hsa-miR-3691-3p, hsa-miR-3692-3p, hsa-miR-370-5p, hsa-miR-372-3p, hsa-miR-373-3p, hsa-miR-375-3p,
hsa-miR-376a-3p, hsa-miR-376b-3p, hsa-miR-377-5p, hsa-miR-378a-5p, hsa-miR-378g, hsa-miR-382-5p, hsa-miR-383-3p, hsa-miR-3919, hsa-miR-3921, hsa-miR-3942-3p, hsa-miR-421, hsa-miR-423-5p, hsa-miR-4252, hsa-miR-4256, hsa-miR-4257, hsa-miR-4272, hsa-miR-4276, hsa-miR-4284, hsa-miR-4286, hsa-miR-4323, hsa-miR-4421, hsa-miR-4424, hsa-miR-4429, hsa-miR-4483, hsa-miR-4486,
hsa-miR-4488, hsa-miR-4504, hsa-miR-4526, hsa-miR-455-3p, hsa-miR-4653-3p, hsa-miR-4653-5p, hsa-miR-4687-3p, hsa-miR-4691-5p, hsa-miR-4696, hsa-miR-4697-5p, hsa-miR-4701-3p, hsa-miR-4709-5p, hsa-miR-4713-5p, hsa-miR-4717-3p, hsa-miR-4728-5p, hsa-miR-4738-3p, hsa-miR-4743-5p, hsa-miR-4756-3p, hsa-miR-4758-3p, hsa-miR-4760-3p, hsa-miR-4762-3p, hsa-miR-4766-5p, hsa-miR-4793-3p, hsa-miR-4796-3p, hsa-miR-4802-3p,
hsa-miR-487b-3p, hsa-miR-488-5p, hsa-miR-490-3p, hsa-miR-495-5p, hsa-miR-505-3p, hsa-miR-508-5p, hsa-miR-5093, hsa-miR-5100, hsa-miR-5189-5p, hsa-miR-5190, hsa-miR-519d-3p, hsa-miR-520a-3p, hsa-miR-520b-3p, hsa-miR-520c-3p, hsa-miR-520d-3p, hsa-miR-520e-3p, hsa-miR-520f-3p, hsa-miR-526b-3p, hsa-miR-532-3p, hsa-miR-541-5p, hsa-miR-548ac, hsa-miR-548ae-3p, hsa-miR-548ah-3p, hsa-miR-548ah-5p, hsa-miR-548aj-3p,
hsa-miR-548am-3p, hsa-miR-548ao-5p, hsa-miR-548aq-3p, hsa-miR-548ax, hsa-miR-548bb-3p, hsa-miR-548d-3p, hsa-miR-548g-3p, hsa-miR-548h-3p, hsa-miR-548j-3p, hsa-miR-548x-3p, hsa-miR-548z, hsa-miR-550b-2-5p, hsa-miR-5582-3p, hsa-miR-5589-5p, hsa-miR-5590-3p, hsa-miR-564, hsa-miR-5696, hsa-miR-5699-3p, hsa-miR-579-3p, hsa-miR-586, hsa-miR-593-3p, hsa-miR-595, hsa-miR-6086, hsa-miR-612, hsa-miR-6131,
hsa-miR-636, hsa-miR-6499-3p, hsa-miR-650, hsa-miR-6500-3p, hsa-miR-6501-3p, hsa-miR-6504-5p, hsa-miR-6507-5p, hsa-miR-651-5p, hsa-miR-6511a-5p, hsa-miR-6512-3p, hsa-miR-6514-3p, hsa-miR-6514-5p, hsa-miR-6516-5p, hsa-miR-661, hsa-miR-664b-3p, hsa-miR-6719-3p, hsa-miR-6720-5p, hsa-miR-6728-3p, hsa-miR-6730-3p, hsa-miR-6736-5p, hsa-miR-6741-5p, hsa-miR-6745, hsa-miR-6749-3p, hsa-miR-6756-3p, hsa-miR-6756-5p,
hsa-miR-6758-5p, hsa-miR-6766-5p, hsa-miR-6769a-5p, hsa-miR-6769b-5p, hsa-miR-6776-5p, hsa-miR-6779-3p, hsa-miR-6779-5p, hsa-miR-6780a-5p, hsa-miR-6783-3p, hsa-miR-6783-5p, hsa-miR-6785-5p, hsa-miR-6790-3p, hsa-miR-6792-3p, hsa-miR-6798-5p, hsa-miR-6799-5p, hsa-miR-6801-5p, hsa-miR-6802-5p, hsa-miR-6805-5p, hsa-miR-6807-5p, hsa-miR-6808-3p, hsa-miR-6811-3p, hsa-miR-6814-5p, hsa-miR-6815-5p, hsa-miR-6816-5p, hsa-miR-6818-3p,
hsa-miR-6821-3p, hsa-miR-6823-5p, hsa-miR-6842-5p, hsa-miR-6843-3p, hsa-miR-6847-3p, hsa-miR-6848-3p, hsa-miR-6849-3p, hsa-miR-6856-5p, hsa-miR-6860, hsa-miR-6865-5p, hsa-miR-6883-5p, hsa-miR-6895-3p, hsa-miR-7106-5p, hsa-miR-7113-3p, hsa-miR-7150, hsa-miR-7151-3p, hsa-miR-7152-5p, hsa-miR-7159-5p, hsa-miR-744-3p, hsa-miR-744-5p, hsa-miR-766-3p, hsa-miR-7703, hsa-miR-7851-3p, hsa-miR-7973, hsa-miR-7974,
hsa-miR-8073, hsa-miR-8074, hsa-miR-874-5p, hsa-miR-877-5p, hsa-miR-885-3p, hsa-miR-892b, hsa-miR-9-5p, hsa-miR-92a-3p, hsa-miR-93-5p, hsa-miR-939-3p, hsa-miR-96-5p, hsa-miR-98-5p

microRNA set: reticulophagy (GO:0061709)
